Organism: Escherichia coli K-12
Source: Gene Ontology annotations
Aspect: molecular function
Evidence codes: IDA direct assay; IEA electronic annotation; NAS non-traceable author statement

Genes annotated directly (3):
- ccmA (cytochrome c maturation protein A): enables, IEA
- cydC: enables, IDA PMID:37095238
- cydD: enables, IDA PMID:37095238

Complexes and other annotated entities (3):
- CcmABCDE system I cytochrome c biogenesis complex: enables, NAS PMID:17419738
- Heme/dipeptide ABC transporter complex, dppA variant: enables, NAS PMID:16905647
- Heme/dipeptide ABC transporter complex, mppA variant: enables, NAS PMID:16905647

GO term: ABC-type heme transporter activity
Catalysis of the reaction: ATP + H2O + heme(in) = ADP + phosphate + heme(out).
Identifier: GO:0015439
Synonyms: ATP-dependent heme transmembrane transporter activity; haem-transporting ATPase activity; heme-transporting ATPase activity
Parent terms: is a heme transmembrane transporter activity; is a ABC-type transporter activity
